Organism: Homo sapiens
Source: miEAA, miRTarBase mature

microRNAs (1):
hsa-miR-26b-5p

microRNA set: SDHAF3
